Relations of Homo sapiens GDF5-AS1 in curated interaction databases, through Pathway Commons

GDF5-AS1 interacts with ATP5F1A (IntAct/BioGRID) [PMID 30021884]; GOLPH3L (BioGRID) [PMID 33961781]; PSME3 (BioGRID) [PMID 33961781]; PSME3IP1 (BioGRID) [PMID 33961781]; RHBDD2 (IntAct/BioGRID) [PMID 32296183].